# GTF3A (general transcription factor IIIA)

Organism: Homo sapiens
Source: ChEA3 tissue library, lymphatic
Content: genes co-expressed with the factor in samples of this tissue

Co-expressed genes (300):
LAMTOR4, AIP, RPL36A, DEF6, GPSM3, NSUN5P2, FAU, PFDN5, POLR1D, NT5C, TOMM6, RPS7, DDX39A, LIMD2, RGS10, PNMA5, RPL18, RPL35, GMFG, UXT, JTB, BTF3, RPS6, ZNF511, RPL8,
RPL36, RP9, ARHGAP4, OXLD1, RPS19BP1, EIF3F, BRMS1, POLR2J, CCM2, NUDT1, LSM2, POLR3GL, EIF3H, RPL14, IFI27L2, ATP5MC2, RANGRF, CPT1B, LSM7, SEPTIN1, RPL12, C11orf98, PITHD1, RPL29, SNRPA,
DENND1C, UBA52, EIF3K, RPS20, CHKB-CPT1B, TAF11, RAB4B, FBL, SURF2, MRPL1, DUT, TRABD, RPS17, RP11-572P18.1, PHF11, RP5-1056L3.3, DPP7, SRSF2, YDJC, RPL37, TRAPPC6A, VCPKMT, RPL24, RPL19, EVI2A,
NCBP2AS2, HIGD2A, REX1BD, ICAM3, NAA10, RPL38, RNF113A, PRR14, RPL32P29, DPH7, PAXX, FKBP3, ARF5, MAP4K1, AC012314.1, AC012314.2, AC012314.3, AC012314.4, AC012314.5, AC012314.6, ANAPC16, ZRSR2, ARPC3, RPL39, TMEM243,
TRIR, RP11-407P18.1, CH507-9B2.9, TIMM17B, PMPCB, SRSF7, SRSF3, RPL27A, CIB1, MZT2B, BCL2A1, GTF2F2, SNU13, RPL9P8, EEF1B2, COX4I1, TAF7, RP4-635E18.9, TAFAZZIN, BAX, RPL11, SNRPA1, DDX56, BBLN, IGBP1,
EIF3G, RPP21, UPK3BL1, ZNF706, AGER, ZNF581, SIRT7, TBC1D10C, RPL6, TTC32, RPS23, PSMG3, PPIH, ATP5MG, SF3B5, RP11-974F13.1, ERCC5, USF1, ABHD3, RTRAF, MARCHF9, ATP5F1E, TBCC, H2AZ2, ISCU,
SLC25A6, EXOSC8, RHOXF1, VPS29, PYROXD1, CNPY3, RPL10A, NOSIP, UBE2D2, OXA1L, RNASEH2C, EIF3M, METTL26, RPL36AL, ERH, RP3-395C13.1, FO538757.1, RP1-228P16.1, SS18L2, R3HDM4, RPS28, RBIS, ZNF266, HINT1, WAS,
CCDC137, RP11-168A11.4, ARGLU1, MIF4GD, DNAJC2, TRMT112, UBXN1, ORMDL1, SCNM1, HSD17B8, MTFP1, LSM5, HMGN1, CENATAC, TOR3A, MRPL23, ATP5IF1, UBL5, OSGEP, SSNA1, EIF3D, RPS27A, CIRBP, RALY, ANO9,
RPS29, SAP25, SURF1, NFKBIE, PIH1D1, NDUFA2, ITPA, CNPPD1, PYM1, SRRT, BABAM1, RP4-583P15.15, ARPC4, ADCK5, NAPSB, MICU2, RPS24, PRPF39, SIGIRR, BUD23, SHLD1, PRPF38B, C19orf53, NUP42, MCUB,
TACC3, PPIAL4C, RBM6, SEC61B, GTPBP6, RPS9, TNFAIP8, CCDC73, MRPL11, COMMD3, CCDC28A, CDK5RAP3, RPS12, SIT1, PCP2, CIAO2A, CUTA, DGAT2L7P, SDHAF1, IL18, RPA3, SCAND1, RPS27, NPAS1, SSU72,
TBCA, SERP1, MTRF1, RPIA, BATF, RASSF7, RELL2, LSM8, NSUN5, TEDC1, TOMM7, AL513523.1, AL513523.2, SSR2, RSAD1, RPS28P7, RBM17, LSM4, TNFRSF14, PYCARD, RP4-798A17.5, CPA5, KARS1P3, DAP3, LUC7L,
ZNF524, INTS6L, PSMB10, RPS25, NDUFS3, VAMP2, FDCSP, PRKRIP1, PJVK, EED, FRG1, UNC119, SUPT7L, PPP2CA, TRMT2A, PSME3IP1, RP11-673C5.1, RPL35A, B3GAT3, EEFSEC, PABIR2, MTCP1, TXN2, RPS4X, CELA1
